asymmetric neuroblast division (GO:0055059)
Caenorhabditis elegans, WormEnrichr library GO Biological Process AutoRIF

Set type: genes linked to the term through PubMed papers that mention both

Genes (43):
- bris-1 (SEC7 domain-containing protein)
- cdh-3 (Cadherin-3)
- ceh-20 (Homeobox protein ceh-20)
- cfz-2 (Frizzled-2)
- cnt-2 (Arf-GAP with ANK repeat and PH domain-containing protein cnt-2)
- cwn-1 (Protein Wnt-1)
- dsh-2 (DiSHevelled related)
- egl-13 (HMG box domain-containing protein;Transcription factor egl-13)
- egl-20 (Protein Wnt)
- egl-27 (Egg-laying defective protein 27;GATA-type domain-containing protein)
- egl-44 (TEA domain-containing protein;Transcription enhancer factor-like protein egl-44)
- egl-46 (Transcription factor egl-46)
- egl-5 (Homeobox protein egl-5)
- ham-1 (Stork-head box protein ham-1)
- hlh-14 (Helix-loop-helix protein 14)
- kin-1 (cAMP-dependent protein kinase catalytic subunit)
- lin-11 (Protein lin-11)
- lin-17 (Frizzled-4)
- lin-32 (Protein lin-32)
- lin-39 (Homeobox protein lin-39)
- lin-44 (Abnormal cell lineage protein 44)
- lin-5 (Spindle apparatus protein lin-5)
- lit-1 (Serine/threonine kinase NLK)
- mab-5 (Homeobox protein mab-5)
- mes-1 (Protein mes-1)
- mom-5 (Protein mom-5)
- mop-25.2 (MO25-like protein 2)
- mpk-1 (Mitogen-activated protein kinase mpk-1)
- nhr-25 (Nuclear hormone receptor family member nhr-25)
- par-1 (Serine/threonine-protein kinase par-1)
- pig-1 (Maternal embryonic leucine zipper kinase)
- pop-1 (Protein pop-1)
- rnf-1 (RING-type domain-containing protein)
- rol-6 (Cuticle collagen rol-6)
- src-1 (Tyrosine protein-kinase src-1)
- strd-1 (STE20-related kinase adapter protein strd-1)
- sys-1 (Beta-catenin homolog sys-1)
- tbx-2 (T-box protein 2)
- toe-2 (Target of ERK kinase mpk-1)
- unc-62 (Homeobox protein unc-62)
- unc-86 (Transcription factor unc-86)
- vab-3 (Paired box protein 6 homolog)
- wrm-1 (Armadillo repeat-containing protein wrm-1)
